# proteasome binding

Organism: Homo sapiens
Source: Gene Ontology annotations
Aspect: molecular function
Evidence codes: IBA biological aspect of ancestor; IDA direct assay; IEA electronic annotation; IPI physical interaction; ISS sequence or structural similarity

Binding to a proteasome, a large multisubunit protein complex that catalyzes protein degradation.

Genes annotated directly (18):
- UCHL5 (ubiquitin C-terminal hydrolase L5): enables, IDA PMID:18162577; IDA PMID:18922472; IEA
- ECPAS (Ecm29 proteasome adaptor and scaffold): enables, IDA PMID:15496406
- RAD23A (RAD23 nucleotide excision repair protein A): enables, IBA
- UBD (ubiquitin like modifier D): enables, IDA PMID:16707496; IEA; IBA
- DNAJB2 (DnaJ heat shock protein family (Hsp40) member B2): enables, IDA PMID:15936278
- USP13 (ubiquitin specific peptidase 13): enables, IDA PMID:24424410
- PSMF1 (proteasome inhibitor subunit 1): enables, IDA PMID:10764772; IEA
- SACS (sacsin molecular chaperone): enables, IPI with PSMA3 PMID:19208651
- WFS1 (wolframin ER transmembrane glycoprotein): enables, IEA
- BAG6 (BAG cochaperone 6): enables, ISS; IEA
- ADRM1 (ADRM1 26S proteasome ubiquitin receptor): enables, IDA PMID:18162577
- RAD23B (RAD23 nucleotide excision repair protein B): enables, IBA
- PSMD14 (proteasome 26S subunit, non-ATPase 14): enables, IDA PMID:18162577
- PSMG1 (proteasome assembly chaperone 1): enables, IBA; IEA
- USP14 (ubiquitin specific peptidase 14): enables, IDA PMID:18162577; IBA
- UBAC1 (UBA domain containing 1): enables, IDA PMID:16227581
- ZFAND1 (zinc finger AN1-type containing 1): enables, IDA PMID:29804830; IEA
- PSME4 (proteasome activator subunit 4): enables, IEA

Complexes and other annotated entities (2):
- PSMG1-PSMG2 proteasomal chaperone complex: enables, IDA PMID:16251969
- PSMG3-PSMG4 proteasomal chaperone complex: enables, IDA PMID:30133132

Identifier: GO:0070628
Parent terms: is a protein-containing complex binding
